neuropeptide signaling pathway (GO:0007218)
Mus musculus, miEAA, GO Annotations indirect mature

microRNAs (77):
- mmu-miR-1195
- mmu-miR-1199-5p
- mmu-miR-124-3p
- mmu-miR-126a-5p
- mmu-miR-129-5p
- mmu-miR-134-5p
- mmu-miR-142a-5p
- mmu-miR-15a-5p
- mmu-miR-17-5p
- mmu-miR-199a-5p
- mmu-miR-19b-3p
- mmu-miR-1a-3p
- mmu-miR-1b-5p
- mmu-miR-203-5p
- mmu-miR-2183
- mmu-miR-24-3p
- mmu-miR-26a-5p
- mmu-miR-291b-3p
- mmu-miR-297b-3p
- mmu-miR-301b-3p
- mmu-miR-3073a-3p
- mmu-miR-3089-5p
- mmu-miR-30e-5p
- mmu-miR-3106-5p
- mmu-miR-324-3p
- mmu-miR-329-3p
- mmu-miR-335-3p
- mmu-miR-339-3p
- mmu-miR-340-5p
- mmu-miR-344d-3p
- mmu-miR-344e-3p
- mmu-miR-345-3p
- mmu-miR-34b-5p
- mmu-miR-3572-3p
- mmu-miR-362-3p
- mmu-miR-362-5p
- mmu-miR-376c-3p
- mmu-miR-3969
- mmu-miR-410-3p
- mmu-miR-421-3p
- mmu-miR-425-5p
- mmu-miR-448-3p
- mmu-miR-466a-3p
- mmu-miR-466b-3p
- mmu-miR-466b-5p
- mmu-miR-466c-3p
- mmu-miR-466c-5p
- mmu-miR-466d-3p
- mmu-miR-466d-5p
- mmu-miR-466e-3p
- mmu-miR-466f-3p
- mmu-miR-466i-3p
- mmu-miR-466i-5p
- mmu-miR-466k
- mmu-miR-466l-3p
- mmu-miR-466l-5p
- mmu-miR-466m-3p
- mmu-miR-466n-3p
- mmu-miR-466o-3p
- mmu-miR-466o-5p
- mmu-miR-466p-3p
- mmu-miR-466q
- mmu-miR-467f
- mmu-miR-467g
- mmu-miR-669c-3p
- mmu-miR-669f-3p
- mmu-miR-669h-3p
- mmu-miR-669i
- mmu-miR-669j
- mmu-miR-669k-3p
- mmu-miR-669m-3p
- mmu-miR-686
- mmu-miR-692
- mmu-miR-7033-5p
- mmu-miR-883a-3p
- mmu-miR-883b-3p
- mmu-miR-9-5p
